Transcription factor: ATF3 (activating transcription factor 3)
Species: Homo sapiens
Database: TransmiR v3, ChIP-seq

Level 1: binding at a predicted promoter (350):
hsa-let-7a-3, hsa-let-7b, hsa-let-7i, hsa-mir-101-1, hsa-mir-10392, hsa-mir-10394, hsa-mir-10395, hsa-mir-10396a, hsa-mir-10396b, hsa-mir-10397, hsa-mir-10398, hsa-mir-10399, hsa-mir-10400, hsa-mir-10401, hsa-mir-10522, hsa-mir-10523, hsa-mir-10525, hsa-mir-10526, hsa-mir-107, hsa-mir-11401, hsa-mir-1179, hsa-mir-1184-1, hsa-mir-1200, hsa-mir-1205, hsa-mir-1206,
hsa-mir-1207, hsa-mir-1208, hsa-mir-12115, hsa-mir-12118, hsa-mir-12119, hsa-mir-12122, hsa-mir-12124, hsa-mir-12125, hsa-mir-12126, hsa-mir-12127, hsa-mir-12129, hsa-mir-12130, hsa-mir-12132, hsa-mir-12133, hsa-mir-12135, hsa-mir-12136, hsa-mir-1225, hsa-mir-1228, hsa-mir-1231, hsa-mir-1234, hsa-mir-1237, hsa-mir-1244-1, hsa-mir-1255b-2, hsa-mir-1256, hsa-mir-125b-1,
hsa-mir-1284, hsa-mir-1285-2, hsa-mir-129-2, hsa-mir-1291, hsa-mir-1296, hsa-mir-1302-10, hsa-mir-1302-2, hsa-mir-1302-3, hsa-mir-1302-9, hsa-mir-1305, hsa-mir-137, hsa-mir-138-2, hsa-mir-139, hsa-mir-141, hsa-mir-146b, hsa-mir-1470, hsa-mir-149, hsa-mir-153-1, hsa-mir-1538, hsa-mir-15a, hsa-mir-15b, hsa-mir-16-1, hsa-mir-16-2, hsa-mir-181c, hsa-mir-181d,
hsa-mir-190a, hsa-mir-193a, hsa-mir-197, hsa-mir-1976, hsa-mir-200c, hsa-mir-204, hsa-mir-2116, hsa-mir-219a-1, hsa-mir-223, hsa-mir-23a, hsa-mir-24-2, hsa-mir-2682, hsa-mir-26b, hsa-mir-27a, hsa-mir-30c-1, hsa-mir-30e, hsa-mir-3121, hsa-mir-3126, hsa-mir-3132, hsa-mir-3134, hsa-mir-3139, hsa-mir-3143, hsa-mir-3151, hsa-mir-3156-1, hsa-mir-3158-1,
hsa-mir-3159, hsa-mir-3160-1, hsa-mir-3174, hsa-mir-3175, hsa-mir-3178, hsa-mir-3180-1, hsa-mir-3180-2, hsa-mir-3180-3, hsa-mir-3180-5, hsa-mir-3182, hsa-mir-3183, hsa-mir-3184, hsa-mir-3188, hsa-mir-3190, hsa-mir-3191, hsa-mir-3193, hsa-mir-3194, hsa-mir-3198-2, hsa-mir-3202-1, hsa-mir-320b-1, hsa-mir-337, hsa-mir-339, hsa-mir-342, hsa-mir-3613, hsa-mir-3619,
hsa-mir-3646, hsa-mir-3648-1, hsa-mir-3648-2, hsa-mir-3649, hsa-mir-3650, hsa-mir-3661, hsa-mir-3663, hsa-mir-3671, hsa-mir-3675, hsa-mir-3678, hsa-mir-3679, hsa-mir-3681, hsa-mir-3691, hsa-mir-3714, hsa-mir-371b, hsa-mir-3908, hsa-mir-3912, hsa-mir-3913-1, hsa-mir-3913-2, hsa-mir-3915, hsa-mir-3919, hsa-mir-3920, hsa-mir-3921, hsa-mir-3926-1, hsa-mir-3926-2,
hsa-mir-3928, hsa-mir-3929, hsa-mir-3943, hsa-mir-3975, hsa-mir-4252, hsa-mir-4260, hsa-mir-4276, hsa-mir-4284, hsa-mir-4289, hsa-mir-4292, hsa-mir-4310, hsa-mir-4322, hsa-mir-4420, hsa-mir-4425, hsa-mir-4442, hsa-mir-4451, hsa-mir-4455, hsa-mir-4464, hsa-mir-4477a, hsa-mir-4477b, hsa-mir-4479, hsa-mir-4505, hsa-mir-4515, hsa-mir-4516, hsa-mir-451b,
hsa-mir-4521, hsa-mir-4530, hsa-mir-455, hsa-mir-4632, hsa-mir-4638, hsa-mir-4645, hsa-mir-4658, hsa-mir-4659b, hsa-mir-4660, hsa-mir-4663, hsa-mir-4665, hsa-mir-4666a, hsa-mir-4669, hsa-mir-4671, hsa-mir-4672, hsa-mir-4676, hsa-mir-4677, hsa-mir-4678, hsa-mir-4687, hsa-mir-4691, hsa-mir-4701, hsa-mir-4703, hsa-mir-4710, hsa-mir-4716, hsa-mir-4728,
hsa-mir-4731, hsa-mir-4736, hsa-mir-4737, hsa-mir-4746, hsa-mir-4751, hsa-mir-4754, hsa-mir-4757, hsa-mir-4763, hsa-mir-4784, hsa-mir-4785, hsa-mir-4793, hsa-mir-4794, hsa-mir-4796, hsa-mir-4797, hsa-mir-4802, hsa-mir-486-1, hsa-mir-486-2, hsa-mir-489, hsa-mir-5002, hsa-mir-5004, hsa-mir-5087, hsa-mir-5088, hsa-mir-5093, hsa-mir-5186, hsa-mir-5187,
hsa-mir-5188, hsa-mir-5189, hsa-mir-5191, hsa-mir-5194, hsa-mir-548ae-1, hsa-mir-548ak, hsa-mir-548aq, hsa-mir-548ax, hsa-mir-548c, hsa-mir-548e, hsa-mir-548f-5, hsa-mir-548s, hsa-mir-548u, hsa-mir-551a, hsa-mir-554, hsa-mir-5584, hsa-mir-563, hsa-mir-564, hsa-mir-568, hsa-mir-5680, hsa-mir-5688, hsa-mir-5689, hsa-mir-5696, hsa-mir-5698, hsa-mir-570,
hsa-mir-5700, hsa-mir-5787, hsa-mir-581, hsa-mir-582, hsa-mir-587, hsa-mir-603, hsa-mir-6073, hsa-mir-6077, hsa-mir-6083, hsa-mir-6090, hsa-mir-6129, hsa-mir-613, hsa-mir-6131, hsa-mir-6132, hsa-mir-617, hsa-mir-618, hsa-mir-619, hsa-mir-626, hsa-mir-632, hsa-mir-636, hsa-mir-649, hsa-mir-6501, hsa-mir-6505, hsa-mir-651, hsa-mir-6510,
hsa-mir-6511a-2, hsa-mir-6529, hsa-mir-653, hsa-mir-659, hsa-mir-661, hsa-mir-663a, hsa-mir-665, hsa-mir-670, hsa-mir-6716, hsa-mir-6724-1, hsa-mir-6724-2, hsa-mir-6724-3, hsa-mir-6724-4, hsa-mir-6728, hsa-mir-6730, hsa-mir-6731, hsa-mir-6732, hsa-mir-6736, hsa-mir-6737, hsa-mir-6745, hsa-mir-6753, hsa-mir-6755, hsa-mir-6770-2, hsa-mir-6772, hsa-mir-6779,
hsa-mir-6780b, hsa-mir-6784, hsa-mir-6785, hsa-mir-6787, hsa-mir-6788, hsa-mir-6796, hsa-mir-6801, hsa-mir-6815, hsa-mir-6823, hsa-mir-6825, hsa-mir-6827, hsa-mir-6829, hsa-mir-6833, hsa-mir-6835, hsa-mir-6842, hsa-mir-6847, hsa-mir-6857, hsa-mir-6859-2, hsa-mir-6859-4, hsa-mir-6886, hsa-mir-6889, hsa-mir-7-2, hsa-mir-7-3, hsa-mir-7113, hsa-mir-7156,
hsa-mir-760, hsa-mir-7703, hsa-mir-7705, hsa-mir-7845, hsa-mir-7846, hsa-mir-7847, hsa-mir-7856, hsa-mir-7973-2, hsa-mir-7976, hsa-mir-8058, hsa-mir-8065, hsa-mir-8072, hsa-mir-8075, hsa-mir-8078, hsa-mir-8084, hsa-mir-8089, hsa-mir-885, hsa-mir-9-1, hsa-mir-9-2, hsa-mir-944, hsa-mir-9898, hsa-mir-9899, hsa-mir-9903, hsa-mir-9983, hsa-mir-9986

Level 2: binding at a promoter supported by high-throughput data (503):
hsa-mir-6735, hsa-mir-449b, hsa-mir-4306, hsa-mir-4774, hsa-mir-140, hsa-mir-6783, hsa-mir-449a, hsa-mir-6766, hsa-mir-3655, hsa-mir-6777, hsa-mir-6791, hsa-mir-4506, hsa-mir-4517, hsa-mir-3137, hsa-mir-648, hsa-mir-4496, hsa-mir-6746, hsa-mir-551b, hsa-mir-639, hsa-mir-553, hsa-mir-3181, hsa-mir-1537, hsa-mir-6793, hsa-mir-605, hsa-mir-320a,
hsa-mir-5690, hsa-mir-4423, hsa-mir-106b, hsa-mir-1539, hsa-mir-574, hsa-mir-3157, hsa-mir-4519, hsa-mir-7110, hsa-mir-3680-2, hsa-mir-6874, hsa-mir-7641-2, hsa-mir-2110, hsa-mir-8066, hsa-mir-600, hsa-mir-6776, hsa-mir-3162, hsa-mir-4750, hsa-mir-6843, hsa-mir-6748, hsa-mir-1293, hsa-mir-4315-2, hsa-mir-3200, hsa-mir-1181, hsa-mir-562, hsa-mir-21,
hsa-mir-6803, hsa-mir-8064, hsa-mir-301a, hsa-mir-642a, hsa-mir-6790, hsa-mir-1248, hsa-mir-591, hsa-mir-2861, hsa-mir-6869, hsa-mir-122, hsa-mir-4668, hsa-mir-4655, hsa-mir-7844, hsa-mir-6743, hsa-mir-3115, hsa-mir-4458, hsa-mir-4779, hsa-mir-5095, hsa-mir-7974, hsa-mir-4733, hsa-mir-8055, hsa-mir-6861, hsa-let-7f-1, hsa-mir-4735, hsa-mir-941-3,
hsa-mir-6514, hsa-mir-3173, hsa-mir-4723, hsa-mir-3653, hsa-mir-4449, hsa-mir-6807, hsa-mir-943, hsa-mir-548al, hsa-mir-6816, hsa-mir-500a, hsa-mir-3942, hsa-mir-3657, hsa-mir-6079, hsa-mir-7851, hsa-mir-3680-1, hsa-mir-6769a, hsa-mir-4747, hsa-mir-1236, hsa-mir-5090, hsa-mir-6070, hsa-mir-2277, hsa-mir-4647, hsa-mir-4444-1, hsa-mir-6770-3, hsa-mir-941-2,
hsa-mir-941-5, hsa-mir-877, hsa-mir-5010, hsa-mir-1243, hsa-mir-4263, hsa-mir-644a, hsa-mir-4775, hsa-mir-7161, hsa-mir-935, hsa-mir-188, hsa-mir-550a-1, hsa-mir-6081, hsa-mir-1204, hsa-mir-548f-3, hsa-mir-3116-1, hsa-mir-544b, hsa-mir-937, hsa-mir-548as, hsa-mir-1825, hsa-mir-1302-5, hsa-mir-301b, hsa-mir-647, hsa-mir-5094, hsa-mir-4745, hsa-mir-4452,
hsa-mir-4659a, hsa-mir-33a, hsa-mir-567, hsa-mir-6804, hsa-mir-4741, hsa-mir-5586, hsa-mir-4738, hsa-mir-1273g, hsa-mir-6770-1, hsa-mir-6830, hsa-mir-7854, hsa-mir-3945, hsa-mir-4315-1, hsa-mir-6881, hsa-mir-6806, hsa-mir-7704, hsa-mir-454, hsa-mir-4777, hsa-mir-585, hsa-mir-8086, hsa-mir-6837, hsa-mir-4799, hsa-mir-621, hsa-mir-4749, hsa-mir-5687,
hsa-mir-23b, hsa-mir-4803, hsa-mir-5585, hsa-mir-4470, hsa-mir-4804, hsa-mir-7106, hsa-mir-580, hsa-mir-6738, hsa-mir-4440, hsa-mir-3138, hsa-mir-7114, hsa-mir-4782, hsa-mir-4744, hsa-mir-6894, hsa-mir-8077, hsa-mir-6734, hsa-mir-4729, hsa-mir-6759, hsa-mir-5697, hsa-mir-6741, hsa-mir-922, hsa-mir-612, hsa-mir-218-1, hsa-mir-6891, hsa-mir-6762,
hsa-mir-6811, hsa-mir-3973, hsa-mir-3163, hsa-mir-151a, hsa-mir-6888, hsa-mir-4721, hsa-mir-5001, hsa-mir-3614, hsa-mir-500b, hsa-mir-4469, hsa-mir-194-1, hsa-mir-548n, hsa-mir-6828, hsa-mir-340, hsa-mir-765, hsa-mir-6871, hsa-mir-1294, hsa-mir-548o-2, hsa-mir-627, hsa-mir-6764, hsa-mir-658, hsa-mir-6767, hsa-mir-3179-4, hsa-mir-5096, hsa-mir-224,
hsa-mir-6885, hsa-mir-4695, hsa-mir-3607, hsa-mir-5581, hsa-mir-6883, hsa-mir-155, hsa-mir-664b, hsa-let-7a-2, hsa-mir-4498, hsa-mir-4307, hsa-mir-5692b, hsa-mir-4453, hsa-mir-6802, hsa-mir-92b, hsa-mir-7109, hsa-mir-8082, hsa-mir-6512, hsa-mir-6719, hsa-mir-6084, hsa-mir-4326, hsa-let-7d, hsa-mir-628, hsa-mir-4504, hsa-mir-6511a-1, hsa-mir-5047,
hsa-mir-6875, hsa-mir-583, hsa-mir-491, hsa-mir-6838, hsa-mir-4512, hsa-mir-548ac, hsa-mir-1302-4, hsa-mir-556, hsa-mir-1322, hsa-mir-6780a, hsa-mir-3917, hsa-mir-5091, hsa-mir-28, hsa-mir-3150a, hsa-mir-641, hsa-mir-7150, hsa-mir-4511, hsa-mir-1224, hsa-mir-3651, hsa-mir-711, hsa-mir-3610, hsa-mir-634, hsa-mir-593, hsa-mir-6758, hsa-mir-378d-2,
hsa-mir-215, hsa-mir-5000, hsa-mir-130b, hsa-mir-4761, hsa-mir-30d, hsa-mir-6729, hsa-mir-135b, hsa-mir-29c, hsa-mir-4642, hsa-mir-616, hsa-mir-4755, hsa-mir-3662, hsa-mir-548a-3, hsa-mir-6832, hsa-mir-3177, hsa-mir-147b, hsa-mir-6895, hsa-mir-532, hsa-mir-6506, hsa-mir-6854, hsa-mir-6850, hsa-mir-5582, hsa-mir-3677, hsa-mir-1273f, hsa-mir-501,
hsa-mir-3658, hsa-mir-3153, hsa-mir-25, hsa-mir-614, hsa-mir-6822, hsa-mir-93, hsa-mir-2355, hsa-mir-1180, hsa-mir-761, hsa-mir-4685, hsa-mir-6862-2, hsa-mir-3128, hsa-mir-345, hsa-mir-196a-1, hsa-mir-638, hsa-mir-218-2, hsa-mir-6511b-1, hsa-mir-5702, hsa-mir-362, hsa-mir-1302-11, hsa-mir-3684, hsa-mir-1178, hsa-mir-664a, hsa-mir-1306, hsa-mir-4438,
hsa-mir-4467, hsa-mir-1226, hsa-mir-3130-2, hsa-mir-4730, hsa-mir-6817, hsa-mir-558, hsa-mir-620, hsa-mir-3922, hsa-mir-6846, hsa-mir-6836, hsa-mir-5006, hsa-mir-4523, hsa-mir-4308, hsa-mir-3605, hsa-mir-3179-1, hsa-mir-6516, hsa-mir-559, hsa-mir-32, hsa-mir-3122, hsa-mir-4681, hsa-mir-6852, hsa-mir-550a-2, hsa-mir-3199-2, hsa-mir-635, hsa-mir-4646,
hsa-mir-5587, hsa-mir-4657, hsa-mir-941-4, hsa-mir-100, hsa-mir-103a-1, hsa-mir-555, hsa-mir-499a, hsa-mir-3960, hsa-mir-1290, hsa-mir-378g, hsa-mir-607, hsa-mir-4707, hsa-mir-4422, hsa-mir-6876, hsa-mir-1276, hsa-mir-3064, hsa-mir-7850, hsa-mir-6740, hsa-mir-29b-2, hsa-mir-6866, hsa-mir-630, hsa-mir-5706, hsa-mir-625, hsa-mir-128-1, hsa-mir-6504,
hsa-mir-1287, hsa-mir-4667, hsa-mir-3140, hsa-mir-624, hsa-mir-4786, hsa-mir-3654, hsa-mir-939, hsa-mir-887, hsa-mir-4434, hsa-mir-4640, hsa-mir-6797, hsa-mir-4435-2, hsa-mir-6849, hsa-mir-1292, hsa-mir-6892, hsa-mir-452, hsa-mir-576, hsa-mir-609, hsa-mir-3146, hsa-mir-6818, hsa-mir-611, hsa-mir-4654, hsa-mir-941-1, hsa-mir-502, hsa-mir-6742,
hsa-mir-548d-1, hsa-mir-660, hsa-mir-3941, hsa-mir-1908, hsa-mir-6853, hsa-mir-449c, hsa-mir-3909, hsa-mir-6812, hsa-mir-4720, hsa-mir-6855, hsa-mir-103a-2, hsa-mir-4641, hsa-mir-6761, hsa-mir-33b, hsa-mir-548aw, hsa-mir-548at, hsa-mir-6508, hsa-mir-1258, hsa-mir-4323, hsa-mir-6879, hsa-mir-6810, hsa-mir-7-1, hsa-mir-1278, hsa-mir-4435-1, hsa-mir-940,
hsa-mir-6502, hsa-mir-320b-2, hsa-mir-6831, hsa-mir-590, hsa-mir-575, hsa-mir-3618, hsa-mir-4715, hsa-mir-5089, hsa-mir-4762, hsa-mir-4441, hsa-mir-152, hsa-mir-548ar, hsa-mir-6771, hsa-mir-4633, hsa-mir-1227, hsa-mir-601, hsa-mir-1343, hsa-mir-623, hsa-mir-148a, hsa-mir-6799, hsa-mir-1273d, hsa-mir-1289-1, hsa-mir-101-2, hsa-mir-598, hsa-mir-4700,
hsa-mir-2278, hsa-mir-4748, hsa-mir-3120, hsa-mir-1288, hsa-mir-4448, hsa-mir-423, hsa-mir-4769, hsa-mir-5009, hsa-mir-586, hsa-mir-548j, hsa-mir-142, hsa-mir-6125, hsa-let-7g, hsa-mir-3176, hsa-mir-6778, hsa-mir-7706, hsa-mir-6721, hsa-mir-4999, hsa-mir-1267, hsa-mir-579, hsa-mir-6789, hsa-mir-6751, hsa-mir-3127, hsa-mir-744, hsa-mir-6775,
hsa-mir-3939, hsa-mir-6862-1, hsa-mir-27b, hsa-mir-548aa-2, hsa-mir-6882, hsa-mir-4439, hsa-mir-6878, hsa-mir-597, hsa-mir-2467, hsa-mir-138-1, hsa-mir-3192, hsa-mir-6513, hsa-mir-324, hsa-mir-588, hsa-mir-1254-1, hsa-mir-3165, hsa-mir-4709, hsa-mir-4485, hsa-mir-4499, hsa-mir-640, hsa-mir-24-1, hsa-mir-762, hsa-mir-30b, hsa-mir-484, hsa-mir-6754,
hsa-mir-4637, hsa-mir-3652, hsa-mir-198, hsa-let-7a-1, hsa-mir-3133, hsa-mir-2276, hsa-mir-4698, hsa-mir-6124, hsa-mir-2909, hsa-mir-3171, hsa-mir-4258, hsa-mir-589, hsa-mir-4781, hsa-mir-1253, hsa-mir-4644, hsa-mir-6859-3, hsa-mir-6856, hsa-mir-1285-1, hsa-mir-3688-2, hsa-mir-5003, hsa-mir-1183, hsa-mir-550a-3, hsa-mir-1303, hsa-mir-4727, hsa-mir-6859-1,
hsa-mir-1914, hsa-mir-4688, hsa-mir-1255a
